# uridine biosynthetic process

Organism: Mus musculus
Source: Gene Ontology annotations
Aspect: biological process
Evidence codes: IBA biological aspect of ancestor

The chemical reactions and pathways resulting in the formation of uridine, uracil riboside, a ribonucleoside very widely distributed but occurring almost entirely as phosphoric esters in ribonucleotides and ribonucleic acids.

Genes annotated directly (1):
- Cda (cytidine deaminase): involved in, IBA

Identifier: GO:0046109
Synonyms: uridine anabolism; uridine biosynthesis; uridine formation; uridine synthesis
Parent terms: is a uridine metabolic process; is a pyrimidine ribonucleoside biosynthetic process
